microRNA set: response to cytokine (GO:0034097)
Species: Mus musculus
Database: miEAA, GO Annotations indirect mature

microRNAs (143):
- mmu-let-7b-5p
- mmu-let-7e-5p
- mmu-miR-101a-3p
- mmu-miR-106a-5p
- mmu-miR-106b-5p
- mmu-miR-1187
- mmu-miR-1198-5p
- mmu-miR-1199-5p
- mmu-miR-124-3p
- mmu-miR-1251-5p
- mmu-miR-125a-5p
- mmu-miR-125b-1-3p
- mmu-miR-125b-5p
- mmu-miR-126a-5p
- mmu-miR-128-3p
- mmu-miR-129-1-3p
- mmu-miR-129-2-3p
- mmu-miR-129-5p
- mmu-miR-130a-3p
- mmu-miR-130b-3p
- mmu-miR-133a-3p
- mmu-miR-136-5p
- mmu-miR-140-5p
- mmu-miR-142a-3p
- mmu-miR-144-3p
- mmu-miR-146a-5p
- mmu-miR-146b-5p
- mmu-miR-149-5p
- mmu-miR-150-5p
- mmu-miR-155-5p
- mmu-miR-15a-5p
- mmu-miR-16-5p
- mmu-miR-17-5p
- mmu-miR-181a-5p
- mmu-miR-181b-5p
- mmu-miR-185-5p
- mmu-miR-1896
- mmu-miR-1904
- mmu-miR-1934-5p
- mmu-miR-195a-5p
- mmu-miR-19a-3p
- mmu-miR-19b-3p
- mmu-miR-1a-3p
- mmu-miR-200a-3p
- mmu-miR-203-5p
- mmu-miR-204-5p
- mmu-miR-206-3p
- mmu-miR-208a-3p
- mmu-miR-208b-3p
- mmu-miR-20a-5p
- mmu-miR-20b-5p
- mmu-miR-210-3p
- mmu-miR-217-5p
- mmu-miR-21a-5p
- mmu-miR-221-3p
- mmu-miR-223-3p
- mmu-miR-23a-3p
- mmu-miR-24-3p
- mmu-miR-26a-5p
- mmu-miR-26b-5p
- mmu-miR-27a-3p
- mmu-miR-27b-3p
- mmu-miR-290a-5p
- mmu-miR-291b-3p
- mmu-miR-292a-5p
- mmu-miR-297a-5p
- mmu-miR-29a-3p
- mmu-miR-29a-5p
- mmu-miR-29b-3p
- mmu-miR-29c-3p
- mmu-miR-301a-3p
- mmu-miR-301b-3p
- mmu-miR-3057-3p
- mmu-miR-3064-5p
- mmu-miR-3082-5p
- mmu-miR-3085-3p
- mmu-miR-3087-3p
- mmu-miR-3097-3p
- mmu-miR-3098-3p
- mmu-miR-30a-5p
- mmu-miR-30c-5p
- mmu-miR-30e-5p
- mmu-miR-3102-3p
- mmu-miR-3105-3p
- mmu-miR-3110-5p
- mmu-miR-320-3p
- mmu-miR-324-3p
- mmu-miR-329-3p
- mmu-miR-335-3p
- mmu-miR-340-5p
- mmu-miR-344d-3p
- mmu-miR-344e-3p
- mmu-miR-344f-3p
- mmu-miR-3470b
- mmu-miR-34a-5p
- mmu-miR-362-3p
- mmu-miR-376b-3p
- mmu-miR-377-3p
- mmu-miR-410-3p
- mmu-miR-425-5p
- mmu-miR-429-3p
- mmu-miR-431-5p
- mmu-miR-434-3p
- mmu-miR-449a-5p
- mmu-miR-466a-5p
- mmu-miR-466d-5p
- mmu-miR-466e-5p
- mmu-miR-466f-3p
- mmu-miR-466g
- mmu-miR-466i-3p
- mmu-miR-466i-5p
- mmu-miR-466k
- mmu-miR-466l-5p
- mmu-miR-466m-3p
- mmu-miR-466o-3p
- mmu-miR-466p-5p
- mmu-miR-466q
- mmu-miR-467f
- mmu-miR-497a-5p
- mmu-miR-499-5p
- mmu-miR-503-5p
- mmu-miR-5099
- mmu-miR-5101
- mmu-miR-511-3p
- mmu-miR-5125
- mmu-miR-669b-5p
- mmu-miR-669c-3p
- mmu-miR-669d-5p
- mmu-miR-669e-5p
- mmu-miR-673-5p
- mmu-miR-680
- mmu-miR-690
- mmu-miR-705
- mmu-miR-713
- mmu-miR-717
- mmu-miR-721
- mmu-miR-743a-3p
- mmu-miR-743b-3p
- mmu-miR-767
- mmu-miR-7b-5p
- mmu-miR-871-5p
- mmu-miR-9-5p
- mmu-miR-93-5p
